Organism: Homo sapiens
Source: ChEA3 tissue library, ovary
Content: genes co-expressed with the factor in samples of this tissue

Co-expressed genes (300):
RORA, RBP1, UNC5B, H6PD, PLCB1, PPIAP10, TRIB2, LRP1, FOXN3, KCNQ1, PLXNA3, AGO3, FOXO1, PLXNB1, MEGF6, AHDC1, RAB43, SSBP2, BRD10, SZT2, AFF2, RGMA, HEY2, EPPK1, MYO15B,
TET3, SMARCA2, SLC12A7, COL8A2, SLC35E2B, TUT4, VPS13D, TJP3, IGHA2, AEBP1, MAU2, TRANK1, HSPG2, MAPK15, SNED1, SDK1, PCGF3, PLXDC2, STAB1, VWA1, SPTBN2, RALGDS, LTBP3, PLXNB2, CSF1R,
LAMB2, PHLDB1, RHOH, PSD4, TRAPPC9, FAM53B, KIAA1217, PCDH7, TMEM127, LAMA2, ANO9, CELSR1, LYNX1, CLEC16A, ACCS, HECTD4, RCVRN, ISLR, XYLT1, RP1-283E3.4, MAN2B2, CSKMT, HERC2, ANKRD65, CCDC6,
PRDM15, ZC3H4, MN1, MYH14, MCF2L, HDAC4, PHC1, ELN, TNS2, WFDC2, NCKAP1L, ZMIZ1, ULK1, IQSEC1, IGHV3OR16-9, UVSSA, AOC3, DIP2A, GTF2IRD2, LDLRAD4, CAMK1D, LGALS9, CICP14, MARF1, SCD5,
EMC10, CRISPLD2, AVIL, CIITA, MAML2, ASTN1, NHSL3, AC027682.1, PDGFRB, COMP, KATNIP, HNRNPA3P16, CYSLTR1, SIK2, FOXO4, UBA7, AXIN2, MAN1A1, DENND2B, SYNPO, TCAF1P1, PTPRU, MTCL2, TRRAP, TMC5,
TMEM63A, GABRE, ADA2, SDHAP2, COL15A1, CTSF, RUNX1, CUL9, GREB1, DAB2IP, THBS2, PPARA, ZNF608, PCSK7, KLF13, GARRE1, KMT2D, C1R, PCDH1, INSR, ATP9A, URB1, TULP4, OR4C1P, SPEN,
AC009237.8, NFIC, CSDC2, GSN, ZBED1, SPATA13, ZSWIM4, CHFR, KSR1, FBRSL1, FGD5, PDZD2, EPS8L1, TNFRSF14, IGF2, ABLIM2, AFF1, MX2, COL6A2, MTND2P21, RP11-428I12.1, C1QTNF1, MGAT3, PARM1, WNK2,
CH17-13I23.2, STK11IP, CLDN3, ARSD, ZNF275, SRGAP3, FAAH, ZEB2, ADAMTS2, FHIP1B, COL6A1, PARP10, HTRA3, ADAMTSL2, ACOT11, DGLUCY, SLCO2B1, C4B_2, IGF1R, GRAMD1A, SLC25A22, NPAS3, HID1, FZD10, CHST1,
MFSD6, EFEMP2, EEF2K, SH3TC1, RP11-142I2.1, HSPA7, ANKS1A, DCAF8L2, PDE1B, FOXK1, C7, FBLN2, CNKSR3, PGGHG, KIF26B, ZBTB20, TMCO4, SNX18, SETD1B, CAPS, FCGBP, MYO9B, THBS4, VWF, CD93,
SIPA1L1, BGN, ZNF521, ABCA1, ZNF517, KCNA3, ABCA8, FYCO1, KIF1B, NCOA6, PLXNA1, PLEKHH1, SNX19, UNC5C, CACFD1, DHFR2, TMEM94, ARHGEF37, DLG5, SPATA2P1, PNMA8B, CDH8, NPR1, RP11-386M24.1, WBP1L,
ZNF568, CBFA2T2, C4A, NUMA1, ZBTB7C, ADGRG1, WDTC1, NKD1, SCGB2B2, CIDEA, MXD4, RASA4, PLXDC1, FAM219A, SUN2, TRMT44, SLC22A23, GAS1, OBSCN, ACACB, ZNF875, ZNF862, RPL7P1, SEMA5A, MEIS1,
LAIR1, GATA6, ANGPTL2, KMT2C, SCAP, USF3, CYP3A5, SLC22A20P, COL16A1, EP400, ITPKB, TNS1, TTC28, IGF1, JAG2, GAS7, VWCE, FSCN2, FCGR2A, SLC45A4, TAPBP, NRBP2, LPP, YJU2B, SPON2

Transcription factor: TSHZ2 (teashirt zinc finger homeobox 2)
